PMC2780394__F7
Homo sapiens, Harmonizome dataset PFOCR Pathway Figure Associations 2023

The signaling network of differentially expressed proteins (Pathway Figure Optical Character Recognition, )

Study: PMC2780394
Link: https://pfocr.wikipathways.org/figures/PMC2780394__F7.html
Set type: pathway

Genes (12):
- BAD (BCL2 associated agonist of cell death)
- CAMKK1 (calcium/calmodulin dependent protein kinase kinase 1)
- CDC42 (cell division cycle 42)
- CDK2 (cyclin dependent kinase 2)
- CDK4 (cyclin dependent kinase 4)
- CHEK1 (checkpoint kinase 1)
- CTNNB1 (catenin beta 1)
- PRKCA (protein kinase C alpha)
- RELA (RELA proto-oncogene, NF-kB subunit)
- TFF3 (trefoil factor 3)
- TP63 (tumor protein p63)
- XIAP (X-linked inhibitor of apoptosis)
